Organism: Homo sapiens
Source: DGIdb

Targets (6):
- HSD17B10 (hydroxysteroid 17-beta dehydrogenase 10): DTC
- GRIN2A (glutamate ionotropic receptor NMDA type subunit 2A): inhibitor; GuideToPharmacology
- GRIN2D (glutamate ionotropic receptor NMDA type subunit 2D): inhibitor; GuideToPharmacology
- GRIN2C (glutamate ionotropic receptor NMDA type subunit 2C): inhibitor; GuideToPharmacology
- GRIN2B (glutamate ionotropic receptor NMDA type subunit 2B): inhibitor; GuideToPharmacology
- CYP2D6 (cytochrome P450 family 2 subfamily D member 6 (gene/pseudogene)): DTC

Compound: L701324
